Gene set: MP_DECREASED_SPLEEN_GERMINAL_CENTER_SIZE
Species: Mus musculus
Database: MSigDB 2026.2.Mm, Mammalian Phenotype Ontology
Description: reduced size of spleen secondary B follicles where rapid B-cell proliferation, somatic hypermutation, and selection for antigen binding occurs
Exact source: MP:0008484

Members (22):
Cd37 Cd40 Bcl3 Tnf Icos Trip10 Dock8 Cd84 Tnfrsf11a Cr2 Rragc Btk C3 Ahr Abcc10 Cdh17 Mir155 Cabin1 Sema4d Cxcl13 Icosl C4b
